GO term: embryonic heart tube left/right pattern formation
Species: Bos taurus
Database: Gene Ontology annotations
Description: The pattern specification process that results in the subdivision of the left/right axis of the embryonic heart tube in space to define an area or volume in which specific patterns of cell differentiation will take place.
Identifier: GO:0060971
Parent terms: is a left/right pattern formation; part of embryonic heart tube development
Aspect: biological process
Evidence codes: IEA electronic annotation

Genes annotated directly (2):
- CITED2 (Cbp/p300 interacting transactivator with Glu/Asp rich carboxy-terminal domain 2): involved in, IEA
- MEGF8 (multiple EGF like domains 8): involved in, IEA
